Organism: Mus musculus
Source: miEAA, NPInter precursor

microRNAs (5):
mmu-mir-148a, mmu-mir-148b, mmu-mir-152, mmu-mir-374b, mmu-mir-421

microRNA set: NONMMUG019657
